Disease: retinitis pigmentosa 7
Species: Xenopus laevis
Database: Alliance of Genome Resources disease annotations
Description: A retinitis pigmentosa that has material basis in mutation in the PRPH2 gene on chromosome 6p21.
Identifier: DOID:0110383
Synonyms: retinitis pigmentosa 7, digenic; retinitis pigmentosa 7 with Bull's-eye maculopathy; ROM1-RELATED CONDITION; RP7
Parent terms: is a autosomal dominant disease; is a autosomal recessive disease; is a digenic disease; is a retinitis pigmentosa; is a Leber congenital amaurosis
Evidence codes: IEA electronic annotation

Associated genes (4):
- rom1.L (retinal outer segment membrane protein 1 L homeolog): implicated via orthology, IEA based on ROM1 (Hsa)
- prph2.L (peripherin 2 (retinal degeneration, slow) L homeolog): implicated via orthology, IEA based on PRPH2 (Hsa)
- rom1.S (retinal outer segment membrane protein 1 S homeolog): implicated via orthology, IEA based on ROM1 (Hsa)
- prph2.S (peripherin 2 (retinal degeneration, slow) S homeolog): implicated via orthology, IEA based on PRPH2 (Hsa)
